Set: sevenless signaling pathway (GO:0045500)
Species: Drosophila melanogaster
Database: FlyEnrichr library GO Biological Process GeneRIF
Set type: genes linked to the term through PubMed papers that mention both

Genes (13):
- csw (corkscrew)
- Abl (Abl tyrosine kinase)
- Uch (Ubiquitin carboxy-terminal hydrolase)
- Rac1 (Rac1)
- Shc (SHC-adaptor protein)
- Cam (Calmodulin)
- Dab (Disabled)
- drk (downstream of receptor kinase)
- boss (bride of sevenless)
- Sos (Son of sevenless)
- Raf (Raf oncogene)
- dos (daughter of sevenless)
- N (Notch)
